# PMC5731705-pone.0189664.s004.xlsx-DN Vs Null-GO 0042127

Organism: Homo sapiens
Source: Enrichr library Rummagene signatures
Set type: gene sets mined from supplementary tables of open-access papers
Resource: https://rummagene.com/

Labelled down (125):
ACE, ACVRL1, ADAMTS1, AKIRIN2, AKR1B1, ANGPT1, APOD, APOE, AQP1, ARID2, ATF3, ATOH8, BRCA1, BRIP1, CCL2, CCND1, CD47, CDC6, CDCA7, CDCA7L, CDH2, CDK2, CDKN1B, CDKN2D, CNN1,
CRLF1, DDR1, DHCR24, DNMT1, DPT, E2F1, EFNB1, EGFL7, EGR1, EIF5A, EIF5AL1, EMP2, EMP3, EREG, ERRFI1, ETV5, F3, FAP, FLT1, FOXF1, GLI2, GNG5, GNG5B, GPAM, GPNMB,
GSDME, HAS2, HMGA1, HMOX1, ID1, ID2, IFIT3, IFITM1, IFITM3, IGFBP5, IGFBP7, IL1B, IL6, INHBA, IRS2, ITGA1, JUNB, KDM5B, KLF13, LRP5, LRP6, MARCKSL1, MDM2, MIF, MMP12,
NGFR, NR2F2, NRG1, OSR1, PAK1, PBX1, PDE5A, PNP, PTGDS, PTGES, PTGS2, PTN, PTPRJ, PTPRK, PTPRM, PTPRN, RAC2, RBPJ, RPS6KA2, S100A6, SEMA5A, SERPINB7, SFRP1, SFRP2, SHCBP1,
SIX1, SIX4, SLC25A5, SMARCD3, SOX4, SPRY2, SULF1, SULF2, TBX3, TFAP2A, TFDP1, TFDP3, TGFB1, TGM2, THBS4, TIPIN, TNFRSF1B, TNS3, TP53INP1, TSPO, WNT2, WNT5A, ZFP36, ZMIZ1, ZNF503

Study: PMC5731705
